SCRIB
Homo sapiens, miEAA, miRTarBase mature

microRNAs (6):
- hsa-miR-186-5p
- hsa-miR-193b-3p
- hsa-miR-296-5p
- hsa-miR-766-3p
- hsa-miR-877-3p
- hsa-miR-93-3p
